Organism: Homo sapiens
Source: Harmonizome dataset PFOCR Pathway Figure Associations 2023
Set type: pathway

Genes (24):
- LCK (LCK proto-oncogene, Src family tyrosine kinase)
- RARB (retinoic acid receptor beta)
- GNG4 (G protein subunit gamma 4)
- CD47 (CD47 molecule)
- CD93 (CD93 molecule)
- TUB (TUB bipartite transcription factor)
- CCNB1 (cyclin B1)
- ZIC1 (Zic family zinc finger 1)
- PAX6 (paired box 6)
- FOXF2 (forkhead box F2)
- LMNB1 (lamin B1)
- GHRHR (growth hormone releasing hormone receptor)
- WNT5A (Wnt family member 5A)
- FGF4 (fibroblast growth factor 4)
- ZIC3 (Zic family zinc finger 3)
- FCER1G (Fc epsilon receptor Ig)
- NANOG (Nanog homeobox)
- GLI1 (GLI family zinc finger 1)
- PTPRC (protein tyrosine phosphatase receptor type C)
- SIRPA (signal regulatory protein alpha)
- MYBL2 (MYB proto-oncogene like 2)
- CCNF (cyclin F)
- SOX2 (SRY-box transcription factor 2)
- PLK2 (polo like kinase 2)

Gene set: PMC3000367__F5
Scalable Approach for Discovering Conserved Active Subnetworks across Species (Pathway Figure Optical Character Recognition, )
Study: PMC3000367
Link: https://pfocr.wikipathways.org/figures/PMC3000367__F5.html
